Organism: Mus musculus
Source: Gene Ontology annotations
Aspect: molecular function
Evidence codes: EXP inferred from experiment; IBA biological aspect of ancestor; IDA direct assay; IEA electronic annotation; IGI genetic interaction; IMP mutant phenotype; ISA sequence alignment; ISO sequence orthology; ISS sequence or structural similarity; NAS non-traceable author statement; TAS traceable author statement

Genes annotated directly (92):
- Gna14 (guanine nucleotide binding protein, alpha 14): enables, IEA; ISA PMID:2508088
- Rac1: enables, IDA PMID:10699171; IDA PMID:12525493; IDA PMID:15249579; EXP PMID:24352656; 5 more
- Rac2: enables, IDA PMID:15249579; IEA; ISS; IBA; 1 more
- Gnaq (guanine nucleotide binding protein, alpha q polypeptide): enables, EXP PMID:20966218; TAS PMID:9391157; TAS PMID:9687499; IEA; 1 more
- Agap2: enables, IEA; ISO; IBA
- Gnb2 (guanine nucleotide binding protein (G protein), beta 2): enables, ISO PMID:1543505
- Rab5c (RAB5C, member RAS oncogene family): enables, TAS PMID:7789520; IEA; ISS; IBA; 1 more
- Gpn2: enables, ISS; IBA
- Rab10 (RAB10, member RAS oncogene family): enables, TAS; IEA; ISS; ISO
- Tgtp1: enables, IDA PMID:9725230; IBA; IEA
- Gnb3 (guanine nucleotide binding protein (G protein), beta 3): enables, TAS PMID:1543505
- Rit2 (Ras-like without CAAX 2): enables, IDA PMID:10545207; IEA; IBA
- Srp54a (signal recognition particle 54A): contributes to, IBA; ISO | enables, IEA; ISS; ISO
- Gna11 (guanine nucleotide binding protein, alpha 11): enables, TAS PMID:9687499; IEA; ISS; ISA PMID:2508088
- Rala (Ras like proto-oncogene A): enables, EXP PMID:17765682; EXP PMID:21148297; IEA; ISS; 2 more
- Gna12 (guanine nucleotide binding protein, alpha 12): enables, TAS PMID:9305907; IEA; ISA PMID:2508088
- Tgtp2: enables, IDA PMID:9725230; IBA; IEA
- Gnal (guanine nucleotide binding protein, alpha stimulating, olfactory type): enables, EXP PMID:21467038; IEA; ISA PMID:2508088
- Rab24 (RAB24, member RAS oncogene family): enables, EXP PMID:10660536; IEA; IBA
- Rab22a (RAB22A, member RAS oncogene family): enables, IDA PMID:16034420; IEA; ISS; IBA; 1 more
- Rragc (Ras-related GTP binding C): enables, ISS; IBA; IEA; ISO; 1 more
- Rab7 (RAB7, member RAS oncogene family): enables, EXP PMID:16855591; IEA; ISO
- Dnm1 (dynamin 1): enables, IDA PMID:19781630; IEA; ISS; IBA; 1 more
- Iigp1: enables, IDA PMID:12732635; IBA; IEA; ISS PMID:9862701
- Dnm2 (dynamin 2): enables, IDA PMID:27118408; IMP PMID:28466468; IEA; ISS; 2 more
- Gpn3: enables, ISS; IBA
- Septin4 (septin 4): enables, IBA; ISO
- Gnai3 (G protein subunit alpha i3): enables, TAS PMID:2508088; IEA; ISS; ISO
- Rab5b (RAB5B, member RAS oncogene family): enables, TAS PMID:7789520; IEA; ISS; IBA; 1 more
- Rhog (ras homolog family member G): enables, IEA; ISO; IBA
- Septin2 (septin 2): enables, NAS PMID:9203580; IBA
- Srp54c (signal recognition particle 54C): contributes to, IBA; ISO | enables, IEA; ISO
- Gbp2 (guanylate binding protein 2): enables, IEA; ISS; IBA; ISO; 1 more
- Rab8a (RAB8A, member RAS oncogene family): enables, TAS; IEA; IBA; ISO
- Rab33b (RAB33B, member RAS oncogene family): enables, EXP PMID:16855591; IEA; IBA; ISO
- Gnaz (guanine nucleotide binding protein, alpha z subunit): enables, TAS PMID:2508088; IEA
- Rap1a (Rap1a member of RAS oncogene family): enables, IDA PMID:12473665; IEA; ISS; IBA
- Irgm2: enables, IDA PMID:34078740; IBA; ISO; ISS PMID:9862701
- Nuggc: enables, IBA; ISO
- Rab13 (RAB13, member RAS oncogene family): enables, TAS PMID:11025210; TAS; IEA; IBA; 1 more
- Gnao1 (guanine nucleotide binding protein, alpha O): enables, EXP PMID:10926822; TAS PMID:2508088; IEA; ISO
- Cplane2 (ciliogenesis and planar polarity effector 2): enables, IMP (part of cilium assembly; occurs in ciliary base) PMID:29038301; IEA; IBA
- Arl4a (ADP-ribosylation factor-like 4A): enables, TAS PMID:9761722; IEA
- Gnat1 (G protein subunit alpha transducin 1): enables, IDA PMID:17881533; TAS PMID:2499043; IEA; ISO PMID:2708360
- Rhou (ras homolog family member U): enables, IMP PMID:11459829; IEA; IBA
- Dnm1l (dynamin 1-like): enables, EXP PMID:24508339; EXP PMID:29853636; IEA; ISS; 2 more
- Rnf112 (ring finger protein 112): enables, IDA PMID:26212327; IEA; IBA
- Cdc42 (cell division cycle 42): enables, TAS PMID:10490598; IDA PMID:10699171; IDA PMID:15249579; IDA PMID:18838382; 8 more
- Agap1: enables, IEA; IBA; ISO PMID:12640130
- Rab27b (RAB27B, member RAS oncogene family): enables, IDA PMID:18940604; IEA; ISS; IBA
- Irgm1: enables, IDA PMID:19620982; IBA; IEA; ISO
- Dnajc27 (DnaJ heat shock protein family (Hsp40) member C27): enables, IDA PMID:24746703; IEA; IBA
- Rab35 (RAB35, member RAS oncogene family): enables, IDA PMID:22762500; IEA; IBA; ISO
- Gnb1 (guanine nucleotide binding protein (G protein), beta 1): enables, IEA; ISO PMID:1543505
- Opa1: enables, TAS PMID:11847212; EXP PMID:28636943; IEA; ISS; 2 more
- Tbcc (tubulin-specific chaperone C): enables, ISS; ISO
- Entpd1 (ectonucleoside triphosphate diphosphohydrolase 1): enables, ISS; ISO; IEA
- Arf6: enables, TAS PMID:16751103; IEA; ISS; ISO
- Eef2 (eukaryotic translation elongation factor 2): enables, IDA PMID:22157746; IEA; ISS; IBA; 1 more
- Rhoq (ras homolog family member Q): enables, TAS PMID:10967094; IEA; IBA; ISO
- Gngt1 (guanine nucleotide binding protein (G protein), gamma transducing activity polypeptide 1): enables, ISO PMID:2122451
- Arl3 (ADP-ribosylation factor-like 3): enables, IDA PMID:10518933; IDA PMID:18376416; IEA
- Kras: enables, TAS PMID:10498879; IGI with Nf1 (occurs in astrocyte; occurs in neocortex) PMID:15665300; IEA; IBA; 1 more
- Gbp2b (guanylate binding protein 2b): enables, IMP PMID:21551061; IEA; ISS; IBA; 1 more
- Gnas (GNAS complex locus): enables, EXP PMID:12145344; TAS PMID:2508088; EXP PMID:21467038; IEA; 2 more
- Eefsec (eukaryotic elongation factor, selenocysteine-tRNA-specific): enables, IDA PMID:22992746; IDA (part of selenium compound metabolic process) PMID:22992746; IEA; ISO
- Rraga (Ras-related GTP binding A): enables, IMP PMID:23263183; ISS; IBA; IEA; 1 more
- Gnai1 (G protein subunit alpha i1): enables, TAS PMID:2508088; IEA; ISS; ISO
- Agap3: enables, IDA PMID:16461359; IEA; IBA
- Rab37 (RAB37, member RAS oncogene family): enables, IEA; ISS; IBA; ISO; 1 more
- Rab14 (RAB14, member RAS oncogene family): enables, TAS; IEA; ISS; IBA; 1 more
- Arfrp1 (ARF related protein 1): enables, IEA; IBA; ISO PMID:11839814
- Rab27a (RAB27A, member RAS oncogene family): enables, IDA PMID:18940603; IEA; ISS; IBA
- Gbp3 (guanylate binding protein 3): enables, IEA; IBA; ISS PMID:9659399
- Gbp7 (guanylate binding protein 7): enables, IMP PMID:21551061; IMP PMID:31689351; IEA; IBA
- Gna15 (guanine nucleotide binding protein, alpha 15): enables, TAS PMID:8838318; IEA
- Gna13 (guanine nucleotide binding protein, alpha 13): enables, TAS PMID:9305907; IEA; ISA PMID:2508088
- Gnb4 (guanine nucleotide binding protein (G protein), beta 4): enables, ISA PMID:1543505
- Rhoa (ras homolog family member A): enables, IDA PMID:10699171; IDA PMID:15249579; IDA PMID:15798203; EXP PMID:24352656; 5 more
- Gng3 (guanine nucleotide binding protein (G protein), gamma 3): enables, ISA PMID:10570481; ISO PMID:2122451
- Gng2 (guanine nucleotide binding protein (G protein), gamma 2): enables, ISO PMID:2122451
- Rab11b (RAB11B, member RAS oncogene family): enables, IMP PMID:10942597; IEA; IBA; ISO
- Entpd2 (ectonucleoside triphosphate diphosphohydrolase 2): enables, ISS; ISO; IEA
- Rab5a (RAB5A, member RAS oncogene family): enables, IDA PMID:12446704; TAS PMID:8197185; IEA; ISS; 2 more
- Gnat3 (G protein subunit alpha transducin 3): enables, IDA PMID:10570481; IEA; ISO
- Zng1: enables, IDA PMID:35584702
- Rhoj (ras homolog family member J): enables, IEA; ISS; IBA; ISO; 1 more
- Gng4 (guanine nucleotide binding protein (G protein), gamma 4): enables, ISA PMID:2122451
- Gnat2 (G protein subunit alpha transducin 2): enables, TAS PMID:2499043; IEA
- Nras: enables, TAS PMID:10498879; IEA; ISS; IBA; 1 more
- Igtp: enables, IDA PMID:8702776; IDA PMID:9099712; IBA; ISO
- Rab34 (RAB34, member RAS oncogene family): enables, IDA PMID:12446704; IEA; ISS; IBA

Genes annotated directly: enables, IEA; ISO (6):
1700009N14Rik, Arhgdib, Gch1, Gem, Lrrk2, Rem2

Genes annotated directly: enables, IEA; ISS; IBA (30):
- Eef1a2 (eukaryotic translation elongation factor 1 alpha 2)
- Eras (ES cell-expressed Ras)
- Gbp4 (guanylate binding protein 4)
- Gbp6 (guanylate binding protein 6)
- Hbs1l (Hbs1-like (S. cerevisiae))
- Rab12 (RAB12, member RAS oncogene family)
- Rab19 (RAB19, member RAS oncogene family)
- Rab20 (RAB20, member RAS oncogene family)
- Rab25 (RAB25, member RAS oncogene family)
- Rab26 (RAB26, member RAS oncogene family)
- Rab28 (RAB28, member RAS oncogene family)
- Rab29 (RAB29, member RAS oncogene family)
- Rab33a (RAB33A, member RAS oncogene family)
- Rab36 (RAB36, member RAS oncogene family)
- Rab38 (RAB38, member RAS oncogene family)
- Rab39a (RAB39A, member RAS oncogene family)
- Rab39b (RAB39B, member RAS oncogene family)
- Rab3d (RAB3D, member RAS oncogene family)
- Rab40b (Rab40B, member RAS oncogene family)
- Rab42 (RAB42, member RAS oncogene family)
- Rab44 (RAB44, member RAS oncogene family)
- Rab6b (RAB6B, member RAS oncogene family)
- Rab8b (RAB8B, member RAS oncogene family)
- Rabl2 (RAB, member RAS oncogene family-like 2)
- Rap2b (RAP2B, member of RAS oncogene family)
- Rap2c (RAP2C, member of RAS oncogene family)
- Rasef (RAS and EF hand domain containing)
- Rasl12 (RAS-like, family 12)
- Rhebl1 (Ras homolog enriched in brain like 1)
- Rhot2 (ras homolog family member T2)

Genes annotated directly: enables, IEA; ISS; IBA; ISO (50):
Rab21, Rheb, Rras, Mfn1, Rab23, Mfn2, Efl1, Rab32, Rit1, Ran, Atl1, Rhot1, Rab43, Rab18, Rac3, Sar1a, Rab2a, Rab4b, Atl3, Rab3c, Gfm1, Lsg1, Sar1b, Rab30, Gbp5,
Rap2a, Rab1a, Rasl2-9, Mmaa, Atl2, Rap1b, Gpn1, Gspt1, Rab40c, Rab11a, Rab1b, Gspt2, Rras2, Eef1a1, Diras2, Rab4a, Rab31, Gfm2, Rab6a, Ralb, Rab3b, Rab17, Rerg, Rab3a, Cracr2a

Genes annotated directly: enables, ISO (5):
Adss1 Gimap7 Entpd3 Entpd4 Ddx3x

Genes annotated directly: enables, IEA; IBA (16):
- Gnl1 (guanine nucleotide binding protein-like 1)
- Rnd3
- Rnd1
- Srpra (signal recognition particle receptor alpha)
- Rnd2
- Rhoc (ras homolog family member C)
- Ift27 (intraflagellar transport 27)
- Rhobtb1 (Rho-related BTB domain containing 1)
- Rhov (ras homolog family member V)
- Eftud2 (elongation factor Tu GTP binding domain containing 2)
- Rhof (ras homolog family member F (in filopodia))
- Rhoh (ras homolog family member H)
- Rhod (ras homolog family member D)
- Rhob (ras homolog family member B)
- Rab2b (RAB2B, member RAS oncogene family)
- Rhobtb2 (Rho-related BTB domain containing 2)

Genes annotated directly: enables, IEA; IBA; ISO (5):
- Diras1 (DIRAS family, GTP-binding RAS-like 1)
- Dnm3 (dynamin 3)
- Hras
- Mras (muscle and microspikes RAS)
- Mtg2

Genes annotated directly: enables, ISS; IEA; ISO (9):
Abce1, Dap3, Entpd7, Gtpbp8, Mmut, Nlrp10, Ntpcr, Tppp, Tuba1b

Genes annotated directly: enables, IEA (48):
- 4930544G11Rik (RIKEN cDNA 4930544G11 gene)
- Arf2
- Arf3
- Arf4
- Arf5
- Arhgap35
- Arl10 (ADP-ribosylation factor-like 10)
- Arl11 (ADP-ribosylation factor-like 11)
- Arl13a (ADP-ribosylation factor-like 13A)
- Arl13b (ADP-ribosylation factor-like 13B)
- Arl14 (ADP-ribosylation factor-like 14)
- Arl15 (ADP-ribosylation factor-like 15)
- Arl16 (ADP-ribosylation factor-like 16)
- Arl4c (ADP-ribosylation factor-like 4C)
- Arl4d (ADP-ribosylation factor-like 4D)
- Arl5a (ADP-ribosylation factor-like 5A)
- Arl5b (ADP-ribosylation factor-like 5B)
- Arl5c (ADP-ribosylation factor-like 5C)
- Arl6 (ADP-ribosylation factor-like 6)
- Arl8a (ADP-ribosylation factor-like 8A)
- Arl9 (ADP-ribosylation factor-like 9)
- Gbp10 (guanylate-binding protein 10)
- Gbp8 (guanylate-binding protein 8)
- Gbp9 (guanylate-binding protein 9)
- Gm266 (predicted gene 266)
- Gngt2 (guanine nucleotide binding protein (G protein), gamma transducing activity polypeptide 2)
- Gtpbp10 (GTP-binding protein 10 (putative))
- Gtpbp2 (GTP binding protein 2)
- Guf1
- Irgc
- Mtif2 (mitochondrial translational initiation factor 2)
- Nkiras1 (NFKB inhibitor interacting Ras-like protein 1)
- Nkiras2 (NFKB inhibitor interacting Ras-like protein 2)
- Rab7b (RAB7B, member RAS oncogene family)
- Rasd1 (RAS, dexamethasone-induced 1)
- Rasd2 (RASD family, member 2)
- Rem1 (rad and gem related GTP binding protein 1)
- Rergl (RERG/RAS-like)
- Rhobtb3 (Rho-related BTB domain containing 3)
- Rrad (Ras-related associated with diabetes)
- Tubb1 (tubulin, beta 1 class VI)
- Tubb2a (tubulin, beta 2A class IIA)
- Tubb2b (tubulin, beta 2B class IIB)
- Tubb3 (tubulin, beta 3 class III)
- Tubb4a (tubulin, beta 4A class IVA)
- Tubb4b (tubulin, beta 4B class IVB)
- Tubb5 (tubulin, beta 5 class I)
- Tubb6 (tubulin, beta 6 class V)

Genes annotated directly: enables, IBA (27):
Septin12 Septin1 Septin14 Gm12185 Septin8 Gimap4 Septin3 Rabl3 Gm4841 Septin10 Gimd1 Gimap9 F830016B08Rik Ift22 Septin7 Gimap6 Gimap3 Tsr1 9930111J21Rik1 Septin6 Gimap1 Gimap8 Septin5 Septin11 Septin9
Gimap5 Gm5431

Genes annotated directly: enables, ISS (6):
Tubal3, Tuba1c, Rabl6, Abca4, Tuba4a, Tuba8

Genes annotated directly: enables, IEA; ISS; ISO (12):
Drg2, Rab9, Trim23, Arf1, Drg1, Gtpbp3, Gnai2, Gtpbp1, Arl1, Eif5b, Arl8b, Arl2

Genes annotated directly: enables, ISS; IBA; IEA; ISO (4):
- Mtg1
- Gtpbp4 (GTP binding protein 4)
- Rragb (Ras-related GTP binding B)
- Rragd (Ras-related GTP binding D)

Genes annotated directly: enables, IEA; ISS (9):
Eif2s3x, Eif2s3y, Rab15, Rab9b, Rasl10a, Rasl10b, Rasl11a, Rasl11b, Tufm

Shown not to apply (1):
- Irgq: enables, ISS

Complexes and other annotated entities (3):
- Signal recognition particle receptor complex: enables, NAS PMID:16439358
- ERF1-ERF3 translation release factor complex, Gspt2 variant: enables, NAS PMID:16914449
- ERF1-ERF3 translation release factor complex, Gspt1 variant: enables, NAS PMID:16914449

Further genes annotated to more specific terms (9):
Anxa7, Gng12, Gng5c, Adrb3, Gng7, Gng8, Gng5, Gng11, Gng10

GO term: GTPase activity
Catalysis of the reaction: GTP + H2O = GDP + H+ + phosphate.
Identifier: GO:0003924
Parent terms: is a ribonucleoside triphosphate phosphatase activity
Child terms with annotated genes: G protein activity (153); GTPase-dependent fusogenic activity (5)
